Disease: nephrogenic diabetes insipidus type 2
Species: Xenopus laevis
Database: Alliance of Genome Resources disease annotations
Description: A nephrogenic diabetes insipidus that is characterized by the inability of the renal collecting ducts to absorb water in response to antidiuretic hormone and that has material basis in heterozygous, homozygous, or compound heterozygous mutation in the gene encoding the aquaporin-2 water channel (AQP2), which maps to chromosome 12q13.
Identifier: DOID:0081061
Synonyms: AQP2-RELATED DISORDER; autosomal nephrogenic diabetes insipidus; autosomal nephrogenic diabetes insipidus-2; NDI2; Nephrogenic Diabetes Insipidus 2; Nephrogenic Diabetes Insipidus, Type II
Parent terms: is a autosomal dominant disease; is a autosomal recessive disease; is a nephrogenic diabetes insipidus
Evidence codes: IEA electronic annotation

Associated genes (2):
- aqp2.L (aquaporin 2 L homeolog): implicated via orthology, IEA based on AQP2 (Hsa)
- aqp2.S (aquaporin 2 S homeolog): implicated via orthology, IEA based on AQP2 (Hsa)
